Organism: Homo sapiens
Source: Harmonizome dataset CTD Gene-Disease Associations
Set type: disease
Association: gene-disease associations by manual literature curation
Measurement: association by literature curation

Genes (3807):
NPC1 CNR1 CNR2 ATP7B HSD11B2 MIR215 ABCB4 CYP27A1 MIR29C MIR30C2 MIR376C TMEM67 PLAU SMAD3 CYP2R1 NPPA KRT8 MIR302C KRT18 F2R MIR503 CHRM3 MMP2 TRPM7 ADRA1A
SPARC FLT1 FGF7 FGF2 VEGFA F2 SPP1 ANKS6 FGFR2 REN TGFB1 CTNNB1 CCN2 CCL2 HGF MIR764 JUND CD14 MIR30B ALB NFE2L2 IFNA1 SERPINH1 TNFRSF1B AGT
COL1A1 IL6 ARNT DHCR7 F3 F5 SERPINA1 THBS1 GC COMMD1 COL3A1 ACTA2 STAT1 CASP3 HMOX1 TNF IL1B ICAM1 CASP8 BAX BCL2 CAT NOS2 VCAM1 FAS
IFNG CASP9 MAPK3 FOS MAPK1 TIMP1 DDIT3 NFKB1 PTGS2 RELA STAT3 PPARG IGF1 GCLC BCL2L1 PCNA SERPINE1 CCND1 JUN CDKN1A ABCC2 GPT SOD1 AKT1 IL10
LEP TP53 GPX1 GADD45A NFKBIA CDKN1B MMP9 CYP3A4 SOD2 CYP2E1 NQO1 CDK2 ABCB11 ABCB1 MAPK8 MYC CYP1A2 NOS3 EGFR EDN1 CYP1A1 HIF1A PPARA EGR1 IL1A
GPX2 GSTP1 CCNA2 GSTM1 GCLM PARP1 TNFSF10 GSR HSPB1 CXCL2 CD44 SREBF1 COL1A2 IL4 MKI67 LPL ATF3 CXCL1 HSPA5 FASLG SRC ABCC1 MPO ODC1 GSK3B
CD36 MAPK14 ABCC3 CXCL10 CPT1A NR1I2 MAPK9 TIMP2 CEBPB TNFRSF10B S100A8 FN1 FASN CDH1 GJA1 IGFBP3 BIRC5 CFLAR MCL1 NR1I3 NR3C1 HMGCR MDM2 PCK1 GSTA4
TOP2A PTEN CYBA CASP12 IGFBP1 CASP7 GSTM3 CCNG1 VIM TFRC CDK1 APP CCL5 GSTA2 MMP3 CYP7A1 TGFB2 CCNB1 EIF4EBP1 MMP1 HSPA1A RB1 UGT1A1 ANXA2 CCNE1
MT1A TAGLN MGMT KDR ANXA3 CAV1 ASNS SLC3A2 IRS1 IGF1R CXCL8 FABP4 FADS1 S100A9 SMAD2 IL2 ABCG2 HSPA8 TGFBR2 NRP1 TLR4 CYP2C9 XBP1 CCND2 CDKN1C
BBC3 E2F1 LCN2 HRAS ID2 TXNRD1 PPARGC1A ALDH1A1 ADIPOQ GPAM PDK4 AFP GPX3 HMGB2 ALDH2 PDGFRB BAK1 HSPA9 CYP2B6 CYP8B1 CYCS CALR PDGFB ABCC4 UBE2C
ECI1 IKBKB RAD51 BID CEBPA ACADM GSS CYP1B1 APAF1 CDC20 PKLR CCL3 HSPD1 APEX1 AURKB BTG2 SP1 RAC1 ANXA5 LBP XIAP FABP1 LY6D PRKCA ACSL1
DDIT4 GSTT1 UCP2 DNMT1 VLDLR CSF2 SLC2A2 PLK1 UNG ANXA1 MAP2K1 HSF1 CDK4 TUBB G6PC1 HSP90AA1 ASS1 HNF4A POR IL5 G0S2 APOA4 BAD APOE C1S
TYMS NUPR1 CBS MMP13 XDH HSPA2 TRIB3 COL4A1 GATA3 HMGCS1 INSR ATF4 FMO1 CHUK SLC1A5 GSTM2 TNFRSF1A MAP2K6 CCNE2 GADD45B DUSP1 IL12B PDIA3 ID1 IER3
SRM AGER SRXN1 CCND3 CYP7B1 GSTA1 ACOX1 GADD45G KLF6 CD74 CYP3A5 GHR GCK CTSS IGFBP2 ENC1 CREB1 HSPA1B PON1 FADS2 S100A6 GFAP SMAD7 PCK2 EGF
MFGE8 CRYAB ARG1 HSPH1 RUNX2 NOX4 STMN1 RNASE4 MTOR KRAS MET EPHX1 TGFBI HSPE1 IL1R2 DGAT1 CYBB UGT1A6 CLDN1 APOB GSTA3 TF AGTR1 CDO1 MARCKS
TK1 KEAP1 PRKAA1 SLC2A1 DCN PLSCR1 RRM2 SCD MCM7 USP2 CCNB2 DHFR NRIP1 KLF2 CP ABCG5 H2AX IL1RN GATA4 CREBBP ME1 CDK6 RPS6 SOCS3 KRT5
CLU ELN NR4A1 SNCA TMSB10 RAF1 ATP2A2 NME1 MT2A TNFSF11 CDC6 SCD5 EMP1 HERPUD1 PECAM1 GLUL OCLN PRKCB NAP1L1 PTMA IFRD1 CITED2 CHEK1 MSMO1 S1PR1
CD68 RARA PTK2 EIF2AK3 SLC22A1 ACACB LIFR SCARB1 ACACA LDHB PF4 PGAM1 CRP DNAJB1 RHOB TSC22D1 INHBA NPPB CALM1 PRDX1 MAP2K2 PRLR CENPA TXN NCF2
VNN1 SDC2 OAT TXNIP PNRC1 ALAD JAK1 GAPDH IL18 PLAT NR1H4 GDF15 MGST1 ATP5F1B G6PD SQLE IL1R1 CASP1 PTGS1 KRT19 SLC27A2 PROM1 RPSA IGFBP5 CCL7
CYP4A11 PDGFA KIF20A DHRS3 KIF23 MAOA TNC PPARD NDRG1 THRSP MAD2L1 FKBP4 GBP2 PIK3R1 LGALS3 NCF1 CASP2 LMCD1 PAICS EHHADH MYH10 EPCAM BNIP3 KLF4 BIRC3
RGS2 PRF1 LDHA FBXO32 ANXA4 LIPC CASP6 LDLR FMO5 ALDOA S100A10 PKM SDS FCGR2A SOAT1 MAPT PDGFRA TCF7 CKS1B GEM ACADL POSTN CENPF ZEB2 XRCC1
KLF5 TOP1 GAMT DUSP10 LGALS1 ID3 AQP2 CD9 FDPS PCSK6 AURKA EIF2S1 TGFA ALAS2 GOT1 GPX4 GPNMB OTC BHMT BIRC2 IDI1 CTSD PTTG1 RFC5 ACO1
IRS2 SQSTM1 CENPE RBL1 NRG1 SESN2 LAMB1 PHLDA2 LIG1 APOA1 HMGCS2 FKBP5 NR1D2 UBD CYB5R3 CTSL RAMP2 MCM4 GUSB PMP22 CSF1 SOD3 FGF21 DECR1 CD38
CDKN2C AHR SLCO2A1 BDH1 LOXL1 FDFT1 CYP2C8 HSD17B4 LAMC2 EDNRB RAMP1 NEK2 SDHA BRCA1 KRT23 TJP1 NR0B2 ACO2 TXNL1 TMSB4X IHH CROT IVNS1ABP HSP90B1 COX6A1
KITLG NES ALPI ESPL1 ALOX5AP SLC22A5 RBL2 CTSH AK2 MELK BACH1 ACLY CDC25B TGFB3 COL2A1 HBEGF ACOT1 SFN ENO1 HSD11B1 CD40 CA2 FABP6 CTSB CHAC1
BECN1 PSMB3 EEF1G CDC25C BDNF ARHGEF7 TNFRSF11B HSPA4 WEE1 EPO PTPRF INS C3 DLL4 BCL6 EPHX2 ADM EFNB2 ADH4 PRDX6 NAMPT DLC1 ESR1 CDKN2A MCM6
OGDH TAT HSD17B2 ADRB3 RASA2 SFXN1 GZMA TGM2 PAPSS2 SLC25A4 HTRA1 MAP1LC3B RPS6KB1 FOSL1 CPT1B ABCC5 BCL2L11 DSC2 ST3GAL1 ST3GAL5 GAS6 AIFM1 MBP MRAP WDR26
MAP2K3 ITGB2 HSD3B1 ANGPTL4 CCN1 AQP7 ACADS ITGAM SLC16A1 CASP4 THBD GSTT2 TXN2 HMOX2 AK4 AQP3 NFIL3 CCNC ECHS1 ACOT2 COL6A3 GSTO1 GJB1 NUSAP1 DNMT3A
TPM1 GPC1 SERINC3 SUCLG1 ATF5 MMP12 ERN1 CHEK2 MAT2A CX3CL1 INCENP FSTL1 RBPMS NOS1 IRF1 MAP3K5 MIR34A FHL2 EGLN3 ANPEP LEF1 CHDH LOX NME2 CXCL9
ITGAV HSPA4L RARB WNT5A MIF BUB1B CYP3A7 SELENOM CD8A SLCO1B3 RXRA CYP4B1 AXIN2 NOCT GFRA1 ENPP1 RPL32 CXCR4 CYP26A1 CXCL5 TAP1 PEX11A MXRA7 NFKBIZ GLS
CPD CTPS1 PLK2 ANGPT2 ZBTB16 ITGA6 RBP4 TNFAIP3 SDHB CSTF3 CYP39A1 PPL HDAC1 CKB GDE1 ASB13 ACTB HES1 AKR7A3 CREM CCR2 ELOVL6 SESN1 TNFRSF21 GRB10
LHB CPEB2 TANK MBD1 FOXO1 LITAF PRSS8 PSMA1 ATF2 PSEN1 FUBP1 DUSP14 PZP CKAP2 AHCY TFF3 KIF2C B2M LSS NR1H3 ITPR1 JAK2 FGA RPA1 CSE1L
MCM2 TBXA2R NUF2 ACTG2 WIPI1 TERT DUSP6 SULT1A1 SLC22A2 FOXA2 APCS NUCB2 HNF1A NID2 P2RX4 PRKD3 DKK3 ATP5F1D SLC40A1 SLC19A2 SNX10 GGT1 CYC1 NFKBIB CXCL12
A2M PSMB4 PLTP SERPINA3 RSAD2 SAA1 PDIA6 CBR1 PLOD3 MMUT STX3 PRKCD TNFSF9 C1QA PTHLH IGFBP4 SLC22A7 ATF6 HAL OPLAH HMGB1 BGLAP CDC34 PLAAT3 DDR1
HSDL2 SKP2 PLPP3 SLC20A1 SLC6A6 ZMAT3 TEK ALAS1 HAVCR1 HIPK2 NHERF1 SLC25A20 NOL3 SLC22A8 GNE PCTP GDF10 PPAN PPP1R15A CXCL14 BMP4 INHBE ABCC8 HSPB6 TNNC1
HAPLN2 NR5A2 SULT2A1 ERP29 SMAD4 MYBL2 PNPLA2 EEF1A1 PHGDH SLC30A1 COX7A2 PRKAR2B NAT8 CORO1A SPSB1 BUB1 ECH1 VDAC1 RPL6 GPD2 SORD ALPL PRDX2 PDCD4 SELE
ENO3 PHLDA3 RRAD PLCD1 UQCRB SIRT1 CCL4 PDX1 PLA1A HAO2 PRKAG1 AREG PRNP SGK1 ADIPOR2 MAT1A SHC1 BIK FABP3 NID1 DMGDH RNF13 CES2 IDH2 ECT2
TTK TFF1 C4B RRAS2 TRIM36 OLR1 ALDH1A2 ACSL4 ERBB2 ACAD9 HMGN1 SERPINB2 SLC11A2 DDC NBN AQP4 LXN SPON1 NDRG2 DNAJC3 PALLD LEPR ZEB1 RORA POU5F1
AKAP12 TGIF1 FGF1 MAFF ISYNA1 CEP55 WSB1 UGT1A3 RPA3 ETS1 RACGAP1 CLDN4 PHYH LY6E S100A4 NREP FOLR1 E2F8 NRF1 LCAT TIMP3 PRKAB2 KLF13 ACOT4 CYP17A1
PMAIP1 ITGB1 BEX4 USP18 SLC4A4 MMP23B PIR FOXM1 LIF JUNB LYZ TSHZ1 CFD FBN1 MYCN DBI RHOA MVD CD24 YWHAB DNAJB6 CALD1 IFITM1 SORT1 HBB
SLC12A2 PRL IGFALS ANKRD1 SOX17 PA2G4 TUBA4A TRIM24 GPLD1 CRYM S1PR3 MGP RRM1 NEDD9 UBC NCOR1 SOX4 DNAJB9 BTG3 ELF3 EFNA1 TLR2 FNDC3B TEF CLTC
NGEF SLC10A1 MLYCD TGIF2 PDIA4 SLC7A11 TOB1 COQ8A ACSL5 DPYD HPRT1 TFAM SLC19A1 FKBP1B N4BP2L1 CD86 SLC51B TPMT SARDH ESR2 PROCR ST6GAL1 SPAG5 ZFP36 IL13
BEX1 MPC2 SPR ADAMTS2 IGF2R SFRP2 PRIM1 XPC CLIC4 TFDP1 POLB CD63 POLA1 CSRP1 ANLN PGF RASL11B CMPK2 TIMM10B SPTLC2 MID1IP1 FAM107B PLA2G2A IFNB1 SELENBP1
SPHK1 SOX9 FYN CYB5A PC UGDH PSRC1 FABP2 CAPN2 MMP14 SLC2A3 CD52 GLB1 RABGAP1L RIDA CLIP1 ETFDH MAGED1 NKAIN1 ACAA2 PLCG1 AQP1 PTCH1 TSC2 UBE2T
PPARGC1B ANGPT1 GNAI2 BDKRB1 PGD INSIG1 PLG ALOX5 GRINA DMAC2L TCF3 HEPH CD48 PNPLA3 CD69 SLC39A8 PSMC5 INSIG2 ADD3 AVPR1A EZR STAR GDPD5 MPP7 PLIN4
PPP1R15B CA3 ADH1A INHBB NR1D1 SOCS2 FANCA RPL3 NNMT TRPV6 OLFM1 FOXO3 REG4 ABCA1 TGFBR1 TPX2 LIPE ID4 PPP2CA ADSS1 GART ATP5PO WAS FBLN2 SLC16A10
STK17B TRAP1 RANBP1 RBP1 P4HB RELN MXD1 RFC3 GMNN NUCLEOLIN TFPI CDC42 AR ALDH18A1 SLC10A2 MAP2K5 CD4 ALDH3A2 HSPA1L ECE1 PSAT1 NPM1 PTP4A1 MSH2 TTR
NIT1 RFC1 NPDC1 S100A11 PLOD2 RTN4 ARHGDIA SOCS1 RASD1 DNAJB4 BRCA2 DPP4 ACSS2 LRAT NASP CYGB STEAP4 E2F3 CLDN7 PLAUR ATP1B1 ABAT PFKP MMP10 POLE2
STK11 ACAA1 CRIP1 CMBL SCARB2 UQCRC1 PIK3CA MYH7 PIM1 DBP FABP7 AGTR2 FADD DCT RGS1 CDCA7 IL6R ETFB TIMELESS ARHGDIB NEDD4 CDCA3 ATP2B1 THNSL2 SDHD
CLN8 EPS15 LZTFL1 FLI1 LTBP2 CDKN3 BLVRB ETS2 ACAT1 CAV2 MMP8 SHMT2 PIK3R3 FLNB KIF22 CCT3 CDK5 CHRNA4 PDK3 WNT4 GTF2H5 FEN1 NEK4 VCL RASSF1
SLCO1B1 MBD2 VASN RASIP1 MLLT6 NT5DC2 MRAS GRB14 SLC13A3 H19 CHAF1A PCDH7 ANKRD12 MAP3K6 LSP1 TAGLN2 RPS27L RGS16 VAV2 SLC23A2 CHCHD10 ARHGAP26 CYP2C19 JAM2 BMP5
COL15A1 FOXJ1 MSN PGRMC1 PLA2G7 MTHFD2 MGST3 ZWINT ACTA1 ACSL3 NTRK2 PDE4B BTG1 NCOA1 GSN SCFD1 RAD51AP1 SPTBN1 SUSD2 WT1 IL15RA ENTPD5 FOXQ1 GBE1 PAK1
RPL13 ZBTB20 BGN ORM1 SELENOP MAN2B1 GNAT1 TSC22D3 NDUFS8 LTBP4 DAD1 ZFAND2A PRC1 SERPINB5 HDAC2 LOXL2 CCT2 PDLIM7 ATP6V1A PIGA CRYZ ACHE EIF4A1 GAS1 COL18A1
EIF5 ADA FTH1 PKIB LPXN CD81 NDUFS4 RTKN SLC9A3 SLC49A4 LIPH TSPAN3 CDCA5 BCL2L2 ACOX2 AS3MT SLC25A25 SLC27A1 MX2 TPD52 UMPS PBK FCGR2B FTL GH1
VWF NFKB2 AQP9 TKT CBR3 ACTG1 DYNLL1 KIF15 RPS6KA1 ASPH PRMT1 GINS2 SMC2 FMO2 RFC2 PXMP2 ARL4C MYO1E HEXA CCN4 LMNA HPGD HSPB8 EIF2A XRCC3
CCN5 RPS19 COL27A1 USP10 IGF2 STIP1 CTSC FBP1 ABCC6 SERPINB1 MRPL12 NMT2 KRT13 ENDOD1 PMVK UCK2 SLC25A13 TPP2 SLC2A9 CCL11 HSP90AB1 LAMB3 LGALS3BP TRAF2 PLK4
P4HA1 PGK1 PHLDA1 TNFRSF12A CSNK2B MAPRE1 TARS1 PTPRE RAN UHRF1 GTSE1 CD83 BNIP3L SHCBP1 ASF1B RBBP4 AKR1D1 ARC GAS2L1 ANGPTL6 FPGS SLC2A4 MMP7 STC2 UCP1
ADRB2 ADAMTS1 BDKRB2 FKBP1A PCSK9 DCLK1 GNB1 AOC1 PRKAA2 LUM PDZK1 FBLN1 TMEM97 CUX1 XAF1 COX6B1 NUP58 RAB30 TUBA1A VEGFC AKT2 EIF4E SMAD1 COL5A2 HADHB
ALDH7A1 SRSF1 TMEM33 RHOJ DYRK3 SPSB4 SRR ARID4A TMEM47 ASH2L VDR TH TMPO GSTM5 ERBB3 DNMT3B CTH KCTD12 TMED2 RHBG NDUFA7 PSMA6 GSPT1 SLC12A3 BMP2
SMPD3 PAM HPX MCAM DFFA SLC6A9 CES3 ABL1 CDC25A EP300 PTK2B PVR CIDEA SMOX OSMR AJUBA TNFRSF11A SLC17A8 TRAK1 FEM1C INHBC BRCC3 EIF4H CKS2 IL17A
ADAM17 LCK CCDC120 PDGFC COX6A2 GGH CX3CR1 PKP2 GAS7 RPL17 DTYMK RPS8 ELOVL3 TFPI2 MVP NFIX CD3E TCEAL8 UNC13B RCBTB2 CUL5 ABHD11 C3AR1 HP HADH
IL12A CYFIP2 NOG TOMM20 OXCT1 BLNK IQGAP1 PELI1 KRT17 SLC22A4 ZFP36L1 S100G FMO3 PDK1 BAG3 LTF AKR1B10 COL11A1 SERPINE2 DLGAP4 BUB3 MAMDC2 TFCP2L1 MTAP TM6SF1
ST3GAL2 ATF7IP EMILIN2 EVI2A VGF INMT MRPS6 BBOX1 SLC11A1 ADCY7 FRZB SCPEP1 SVIL ERCC6L IMPDH2 NFE2L1 SEMA3C KCNQ2 ILDR2 NR3C2 CYP51A1 TPM4 PML OSGIN1 MUC1
CRAT SLPI HNRNPA2B1 MCM5 ATM CFTR FANCG FBP2 HDAC4 CAVIN3 SGO1 TCF7L2 CCPG1 MYO5A FABP5 LRP1 CDCA8 PXMP4 MPZL2 WNT2B AGPAT4 TTF2 DCAF11 DDAH1 RDH10
XPA TNK2 PI4K2B PCBP1 SCP2 ACER2 TPI1 MGLL UNC5B PLA2G4A ASL RHOU SP3 COL8A1 OGG1 TGFBR3 MTHFD1 IKBKG ABCG8 TUBB6 COX4I1 MCM10 CYP2D6 PDSS1 SLCO2B1
CMTM6 TCF21 GPD1 TRIB1 CDR2 SLC43A1 KCNE3 MFAP2 TFB1M PHB2 SEC23B RRAGC DEPTOR CCR1 SCAMP5 TMEM43 CD2AP MAOB ITGA3 HNRNPK MXI1 RPS3A SPRR1A DDIT4L KDELR3
CYP2F1 DUSP8 CCNG2 TSPO UGT2B7 ITGB4 FHL1 PPP1R3C PYGL KLF9 GCNT2 OGA IFI27 GPT2 CSNK1D NDUFS1 SLC25A5 MASP1 RPL23 STK39 NFIC DIABLO CD37 SNTG2 PLSCR4
TIFA ST3GAL4 DUT ALCAM HADHA EXO1 LPIN1 MYH6 VCAN THNSL1 MIR10B GSTA5 DHX33 EPAS1 KHDRBS3 IFI30 NFKBIE HSD17B6 GRK5 QSOX1 EIF1 PSMC3 MT-CO2 GM2A MAFB
C1QB ENPP2 BEX2 PRTN3 HNRNPF MACROH2A1 INTS6 CIT ICA1 FAR1 PHLDB1 SDC1 PTX3 SLC9A1 SLC2A5 OPTN ACTN1 NRP2 CXADR CSAD HIGD1A CAD NR1H2 ATP5MC1 ERCC1
IL2RA ITGA5 NT5E CAPN1 COX5B IL1RAP FZD2 KCNH2 APLN BMPR2 DYNLT1 VWA1 CYP4A22 OIT3 ABHD15 CDKL2 TMPRSS6 FKBPL GJC1 EEPD1 TMTC2 POLE3 ATP5PF TENM3 MYO1D
EHD3 PROS1 STAT5A CSTB PER1 GATA6 WFDC2 RAD51C CTNNA1 ENDOG SHMT1 GPAT3 IGFBP6 AOX1 ATP1B3 PDLIM1 KPNB1 CELF2 CHORDC1 ARG2 ATP5F1C MAPK4 SYNPO ZBP1 BCL6B
GNA14 MFN2 INPP5A ST8SIA4 CCDC80 IDH3B RETREG1 TRA2B SLC26A1 EIF2B4 ASRGL1 GNMT SLC38A2 CHAT BMP7 ACAT2 PON2 ACP5 COX5A ADH7 EIF4A2 HPSE SIRPA TP53INP1 CNN1
CNN3 TES PTPRD BLM CHST8 PTGR1 FAM171A1 XRN2 MTMR11 TMEM40 UGT2B17 RGS4 RGN GLRX CCNF KIF11 PGR SPDL1 SSX2IP THRA EPOR MSRA PKIA MYBBP1A PSMD1
LRPAP1 PRKACA NCAPG2 BAMBI DIO2 RNF4 SHISA2 SFXN4 UQCRFS1 HAT1 MAGED2 CFL1 HDC IFIT1 CDH2 MB SLC34A2 RRM2B SAA3P VCP CSRP3 BCAR1 SOX2 LAMA5 CPT2
MYL9 ELK1 TAC1 OPA1 MRPS2 ABTB2 MATN2 COL5A3 VIPR1 CHRNB1 TBXT LGR5 SLC23A1 TUBB4B RUNDC3A SERPINA12 ENAH NDUFS3 ARHGAP5 ABHD14B KIF5B COMT CHKA PSMC2 IER5
E2F2 FGFR1 PFKFB3 DIO1 BEX3 PAQR9 ZFAND5 FGD4 TIMM17A RHOBTB3 GIPC2 GLO1 PTGIS TNFAIP2 SLC5A1 POLD1 MDK SULT1E1 MAP3K1 RAD50 FOSB ISLR IFT57 EPC2 SIK2
ATP11C PRSS16 NCAPH CAPG HK2 PTGER4 MTHFR PITPNC1 ENTPD2 ENTPD1 CTBP2 ARHGEF2 PGM2L1 CENPN PPP1R2 FBXO9 WNK1 CPNE8 OSBPL1A COX8A SLC22A6 MME KCNN4 SLC16A6 PSMC4
GRB2 CD55 TPM3 GJB2 FSHB ADCY6 NUCKS1 SLC25A30 PPP1R14A EIF3C DHRS9 ABCA5 SIRT3 NAB1 ST14 CXCL16 BMI1 FAM107A MAPK7 PCP4L1 SRPK2 SLC38A5 RNF125 EYA3 NDUFB7
ACOT12 CDADC1 CPXM1 MIR155 WDR5 DBNDD2 TMEM106C FAT1 DEPP1 NINJ1 CPS1 FOSL2 DUSP5 ADORA1 PSMB8 ERCC4 SDF2L1 WARS1 AKR1A1 SHH KYNU FBXO5 TCP1 AKAP9 SLK
YBX3 PLAC8 POLD4 SULT1C2 GALM TRAF3 TM4SF4 NEXN AACS GJA4 ATG7 BZW1 KIT ADAM15 LHX8 SULF2 PSMA2 PSMA4 DHRS4 NRAS SMPDL3B NARF ATG3 EDNRA CADPS2
MLXIPL NECTIN3 KNTC1 COX6C NEK6 HHIP ANGPTL2 MYLK TIPIN LATS2 IRF3 MAG MYH11 RBMS1 RAB3D CYP26B1 CDT1 NCAPG ABCD3 MLH1 SPIRE2 PER2 FGFR3 IDH1 KLF10
HPGDS AADAT CD53 CPQ PTPN3 PPP1R3B PPRC1 UBE2H ADHFE1 ADAMTS5 IFITM2 MAP1LC3A PROX1 EBP ACADVL ASAH1 TGM1 SFTPB TALDO1 ATR TUBB2A CAMK2A CCL20 SERPINB6 MRPL16
AMFR CD109 NRG4 CELA1 PKN2 SHISA5 CORO1B RNPS1 RCOR1 SOCS6 CEBPD SCNN1A CFH BMAL1 STAT6 FGFR4 CD28 EMB RAD54L IL4R UBE2D2 ACBD3 TFDP2 SLC38A4 IL2RG
WWTR1 ARRDC2 CD151 CYLD P4HA2 ACOT7 SPC24 SUCLG2 ALDH3A1 PAH PNP RND1 TACC3 UCP3 TRIP13 RIN3 ZFP91 WDR3 PDCD10 KDM5A SLC6A18 PTGFRN MRPL4 NAT8B CDYL
APBB1IP TMEM184C LHX6 SART1 PRMT7 AKAP8 PLD1 JPT1 C1QBP CAVIN2 CLCA1 LTBR SMO FGL1 PTPRG PPM1A TSPAN8 RSPRY1 CYP2A6 NEDD4L AKR1C3 RUNX1 IFNGR1 PRKCE DNAJA1
ARRDC3 GLUD1 GSTK1 LTB CDH17 RNASEH2A MAP4 EFHD1 PDCD5 APRT EI24 PLCE1 EIF2S2 DAXX PLP2 RPS6KA2 BAAT GULOP UGP2 RHOQ SLCO3A1 CGREF1 TYROBP RCAN2 FGFR1OP2
CCNDBP1 IRAG2 RHEBL1 SLC66A2 NFX1 HSPBAP1 CHD1L ZNF354A VARS1 TRIM13 PLIN2 PLEK GGCX DMPK RANBP2 PES1 HEYL NADK FGG XRCC5 BCAT1 AKR1C1 NBL1 XRCC6 PFN2
PPAT HCK SLC6A13 FBXO30 RORC ABHD2 LRRFIP1 FXYD5 KLF15 LTBP1 MEOX2 IL17RB VAT1 NFATC3 PPP1CA CSF1R ATP1A1 MRPS17 KIF12 SOCS7 ASB7 CAPSL NTN4 HS6ST2 PCBP4
TRIM27 SLC25A24 SURF1 SPHK2 RNF6 SFXN3 NIP7 RPS18 LYSMD2 TRIP12 CAMKK2 HNRNPA1 LIN7A RIOK3 CTTN RHEB ITIH4 CDKN2D RPS7 EMP2 NEFL YWHAE SPC25 UGT2B15 GSDME
SERPINA6 GARS1 PINK1 IFI44 MAPK13 EIF3A ENG LGALS8 ETFA PON3 FIGNL1 POLA2 UQCRC2 MSX1 SYK HNRNPDL HSD3B2 UGT1A10 WNT10A MRPL17 SNCB SKI AHCTF1 SYTL2 SLC25A23
COXFA4 SH3BGRL3 EFNA5 ATP6V0E2 ACOT9 AP2M1 B4GALT6 C1QTNF4 CCR9 PHLDB2 PHTF2 CISH EZH2 BHLHE40 COL6A2 DSP RPA2 AGRN ABHD4 CAMK2N1 TWIST1 LRG1 MEF2A SOX11 PTPRK
BHLHE41 PTH1R STAT4 PATL1 STK11IP ABCD1 STARD7 GSTM4 GBX2 WNT10B ABLIM3 SPART DYNLL2 AKR1B1 EPRS1 MAN1A1 CLPX TAF9 KCNJ15 CDC42SE1 ASGR2 LONRF3 GTPBP4 TPST1 PRODH2
TRIAP1 PITPNM1 PPP2R5A HNF1B LAT MIR122 FCER1G WWOX RIPK1 GLIPR1 NOTCH2 LY96 MKNK2 CACNA2D1 CTF1 MAP4K4 MAP3K7 TPP1 PER3 FBLN5 ERBB4 CKM THBS2 HTRA2 CSF3
PPP3CA APOC3 CD40LG IRF7 FAAH KLRF1 UGT1A8 PFKM ELL2 CHPT1 NAB2 PABPC1 ALG2 FCHSD2 TMBIM1 RPRM FZD8 BMP2K REEP3 USPL1 GFI1 TAOK3 GFOD1 EPC1 SCARA5
NDUFS2 PRKAG2 SLC45A3 MIOX TAPBP SLC29A1 ATP5F1A ACSM2A PARP8 NAIP NEUROG1 ACAD10 TESK2 MORF4L1 TBC1D24 HNMT DKC1 HRK FBN2 DNAJA2 DBN1 DLAT ENPEP MBL2 SLC22A12
DAP PRDX3 MAF SFPQ NPY ADIPOR1 RPL9 MFHAS1 NDC1 ATL2 NOVA1 ASPG CHTF18 AGTPBP1 AGTRAP CUL1 PGLYRP1 WIPF1 HR FMOD STX1A CTSK RETN GATM HEXB
LTA AZIN1 GLDC MRE11 NIBAN1 SRGN NOTCH1 EEF2 SST ERRFI1 TYR THBS3 HLA-F KYAT1 KCTD20 PSMA5 GRPEL1 EIF4G1 PRODH BSG HBS1L ASPA RNF44 TP73 RETSAT
SLC25A19 ILK PPM1D USP8 STAT2 SCHIP1 PPT1 TNNT1 SALL1 SLC14A2 TCEA3 MR1 RNF19B CLK4 ARMCX3 ST8SIA2 ITIH5 CTPS2 JCHAIN TSC22D2 LMO4 GPR155 CYB5R1 SMOC1 MEG3
GLI3 NDUFV1 TCF4 CST3 PROC GCH1 DCXR TRAF6 VKORC1 PPP1R10 VTN GLA FAH SORL1 F8 PTGDS FOXN3 SLC17A1 TIAL1 ACSS1 IFI35 CSPG4 ABHD1 TNRC6A AP1S2
REV1 MIR410 UQCRH DNAJB5 SESN3 PRPS2 TUSC3 GABPA RBM5 FOXA3 DDB1 PEMT SAP18 CSDE1 MPDZ PCCB SATB1 ZNF565 RELB DES UGCG GNAS DST PLS3 ANG
IRF9 C9 TPT1 IPMK APOC4 SPATA6 PACC1 EXOC8 PRDM16 NUDT18 NCKAP1L KATNB1 SLC5A9 CFB MAP2 LMNB1 PRKCZ NTS TPD52L1 ROCK2 RFC4 ANXA6 SMC4 TDO2 ZFP36L2
ATP8B1 TNFSF13 AMBP SLC12A6 TUBB2B RAB31 SMAD5 KRT4 LMNB2 PRP4K SCLY PAPSS1 SRPRB TACC2 NCF4 PLXDC2 SUCLA2 TIMM23 FRMD6 SEMA3B IQGAP3 SEPHS1 CFI PPIF ITGB6
CDH11 OLFML3 H3-3B CIDEC PAFAH1B1 JUP HSD17B10 RYR2 RXRG ITIH3 SLC37A4 TNFAIP8 IFIT2 GREB1 DRD2 KCNK2 NDUFS5 ADCY9 QPCT FLRT2 DOCK8 PTPN21 KIF3A TBK1 CALML4
TRIM28 FGF12 GALNT10 REEP5 SDHC ANKRD11 SLC3A1 ESPN CD163 DUSP3 ABHD17A H3C8 CLEC14A ACVR1B CCK SSBP4 EGR2 FBH1 HOXD3 PGS1 FBXL3 DDX56 SETD7 B3GALNT2 ZDHHC7
FKBP11 RGS5 KIFC1 IGFBP7 KRT1 SLC7A2 EFEMP1 PDE4DIP HAMP ITGA4 SKA1 PSMD11 YWHAG HDGF NFATC1 APOC1 DNAJC10 AQP8 RAP1GAP TUBA8 KCNK5 ACKR3 EFEMP2 TCF19 UROD
TIMM9 SLC28A2 COX8BP PDLIM3 SELPLG NTRK1 CES1 COX7A1 PTPRJ IDH3A CXCL11 BCKDHA SEC62 BTN1A1 NOP14 ABCG1 IL33R PPP1R1B ORM2 LAMP2 TBXAS1 TNS1 EEF2K ADTRP KCNG3
PNLIPRP2 SELP ANAPC4 MRPS16 MIR214 ISY1 MAN2B2 NELFA DEF6 ATG4B COQ2 AFMID VAMP3 REPS1 SLC25A47 U2AF2 HYI WDR31 GOLPH3 ST3GAL3 TUBGCP3 LPCAT1 EFHD2 RPS24 RPL8
PSMA3 LPP PRDM2 TFR2 PLPP2 ABCF2 CARD10 MPST GUCY1B1 P2RX7 NOLC1 SAT1 ACE ADAM10 ADAM19 CPN1 CKAP4 MAP3K12 ATIC DACT2 OMD TCF12 VEGFB CAP2 RBMX
SLC20A2 SLBP PAX3 UPB1 NCALD PYCR1 TFF2 RAD18 USP1 ROCK1 EPHA2 MSR1 NOX1 CLK1 TNFRSF19 MCM3 ADPGK LPCAT2 UBAC1 MRPL15 HKDC1 URI1 S100A16 OCRL MRPS26
MRPS25 OTX1 LARP4B RAC3 KLRK1 QTRT1 CDH4 FMNL2 MICAL1 EARS2 BRMS1 TXNRD3 NOB1 S100B PSMB1 NCOA3 PEBP1 ERCC2 CRABP2 BAG1 UGT1A7 MAL CSK PARD3 RGS10
MYOD1 BTF3 PIAS1 NEUROD1 CD34 GTPBP2 TNNI2 RPS15A MCF2L SMPDL3A PRKCQ FAM3D UCHL1 SLC22A3 MYD88 MED25 MT3 LPAR1 CPE MALAT1 PRSS23 MTTP PTPRC SLC7A5 DAG1
B4GALNT1 MUC13 SUCNR1 S100A13 TCEA1 ACBD5 SLC27A5 EPDR1 STARD4 IGSF11 TMEM86A GNB2 POLE ACAD8 TRAF5 LYPLA1 DDX27 YY1 MDFIC TUBB1 RCHY1 GNL3 SCCPDH SOX3 SMOC2
HINT1 RAB43 CAPN10 MRPL2 SIN3A BPHL CNOT7 ORC6 PELI2 DECR2 PARVB HPS1 ALDH1B1 MAPKAPK2 CSNK2A1 BACE1 ZNF438 S100P ITGB3 FST RET PTPN11 HSD17B7 HTATIP2 MAP2K4
SLC39A14 MECP2 IL7R NFIA TDG HNRNPAB HNRNPR RPS20 FOXP2 PSMA7 PGM3 FLOT1 CENPU MYL1 S100A1 GCKR NUDT4 NDRG4 PIGR ACP3 MEX3B NDUFAB1 RPL10A MAP3K14 ADRA1B
ITGA2 AXL REM2 SYT7 FAHD1 CDK20 POLR3B RARS1 PLSCR2 ESCO1 IFI16 LPAR6 DCAKD DHTKD1 HACD4 UGGT2 SPEN TMEM123 ARSG THRAP3 NIBAN2 SEC61G DNMBP MRPL33 OPN3
TEX261 BCAN ARID1B DHCR24 KNG1 ABLIM1 STRA6 SLC12A4 FOXP3 CCT7 HLF ESM1 PRKCI RRBP1 ARHGAP18 PHIP ANKRD13B DDX49 BMP8B TNNI3 MIR21 DLGAP5 BCL3 ACTC1 MGST2
NCAM1 NR2F2 BMP6 AHNAK SERPINA7 SLC1A4 COL6A1 THY1 AMPD3 MAFG ILF3 PLA2G12A SLC4A2 TSLP EXOSC2 SLC7A8 MEST GALE DDX21 FTCD SLC25A3 SPINK1 SQOR ALDH4A1 CRY1
OAF SYT5 DENND2D RAPGEF5 PGPEP1 EED MRPS18A PMM2 LONP2 POLI ORMDL3 MYO1C GTPBP1 COX11 LILRB3 NRAP RAB1A GAK PRMT5 SLC22A17 NDUFA10 LRP11 ANKRD28 UBE2E2 PNLIPRP1
MLF2 PSMB5 ATP7A HK1 CEBPG EIF5A CYP24A1 PSMD4 APOM APOH KRT15 DHODH PFKFB1 SPRY4 LY86 NTRK3 GAS5 L1CAM PLAA DACT1 CYP19A1 NOP56 PTBP1 NUDT7 LIMA1
SACS SAA2 PPM1B MAP3K8 KLHL24 GHRL RCAN1 FGB CD80 NEFH TRPV1 CD27 H4C9 ERO1B IMPDH1 NDUFB5 EPHB4 CD1D HUS1 INSL6 MARK1 HNRNPM DCAF7 KLF1 MORC3
EXOSC5 NRBP2 MMP17 MYRIP SPEG BYSL TLE2 SERTAD4 SAT2 SSBP3 NAV1 MIR497 GUCA2A GAD1 BCR CDH5 PCOLCE SLC1A2 C8B ANP32E CXCR3 DAPK3 CST6 ATP5F1E FZD4
DDX5 FLNC CRELD2 HACL1 TRIB2 KLKB1 SDCBP LMO7 MDH1 GLS2 KLF16 SNRPC RPS15 PTPRO SEPHS2 VASP ELOVL2 FOXS1 NR2E1 TLCD2 GPATCH3 NAA16 LPIN3 GRAMD1A IFIT3
HNRNPA3 SLC13A2 SET DPYSL4 PSMC1 NME4 HPCAL1 SPARCL1 ALDH9A1 RPN2 EIF4B UGT1A9 FGF4 REG3G SLC17A3 TTC23 ABI2 RASGRP2 DVL2 NANS FBXO31 ATXN10 MYBPH DDX10 CD84
C4BPB SLC25A29 HOXB6 SH3GL3 SUMF1 PBX3 RPL30 UBE2S SPRR1B MED10 BCS1L ADAMTS7 ERBIN BICD2 NDUFC2 CLDN23 C2CD2 ABHD12 LYPLAL1 TRIM32 GBP3 CIRBP IREB2 HFE ATAD2
HDAC3 CLIC1 RPL31 COTL1 PERP RPL27A CBLB FNBP1 PRKCH CALCA SYP CCL21 CDX2 VPS13B SORBS3 MPHOSPH6 MCCC1 MRPS9 HNRNPL TEAD1 SSB PDZRN3 CR1L ATRNL1 CLEC4D
NODAL MIA2 CRYBB3 HELB GNG4 GOLT1B HSPB2 TAF1 ARL10 SLC24A3 PIK3C2G FUT4 PUS3 EEF1AKMT2 IDH3G DHX38 POLR1H NRXN2 COPG1 SNRNP25 GCSH LILRB4 ATE1 PLIN5 GRHL1
CMTM7 PEX12 VBP1 MIB1 LECT2 HSBP1 PAFAH2 ZMYM3 IL16 SEC61A1 RIPK2 RASA1 HNRNPU BIN1 TFAP2A GYS2 BMP1 FSCN1 EIF4G2 DICER1 PSMC6 TMT1A ST13 CAPRIN1 RUNX3
ATP2B2 GLI1 RPS3 RPS2 SLC31A1 RND3 BRAF H6PD TGFB1I1 TNFRSF25 FADS3 NLRP3 DHRS2 MPG RAB14 RDX PSMC3IP CADM1 PPP2CB ITPR3 NGF LHCGR RALBP1 TSPAN12 TSPAN13
DCX CBLL1 INSM1 OAZ1 SCX AP3M1 EHF PLXNC1 VIL1 IRF2BP2 ASAH2 LONP1 CSTF2 EBI3 NDUFB3 STEAP3 RNF34 ECHDC3 BIRC6 SOX13 SOX5 SLC25A11 MIR200B MEOX1 POLD2
SMC6 GYG1 KIFAP3 CPEB1 RPS6KC1 TRMT1 GPCPD1 GCHFR PDHB CCN3 CH25H KRT14 KPNA2 FZD7 POLG DBF4 SCN5A SOX18 PTMS TBL1XR1 GZMB MIR31 DLGAP2 GUCY1B2 ZSCAN12
MARVELD3 ZBTB34 NVL CA5A CCDC106 SPATA2 GNB5 CALM2 MXRA8 CRISPLD2 ATP6V0A1 ME2 CELSR1 SPINT1 NELFE APCDD1 CSNK2A2 RASSF5 H2BC21 NKTR GYPC SNAP29 DPYS TM4SF1 IFITM3
CDA TCP11L2 NPHP4 AMHR2 PLEK2 IFNGR2 ACSL6 DUSP2 APLP2 PTPN1 MSH6 TG AGXT STOM ERO1A DDB2 ALDH1L1 DMBT1 AGR2 KAT2B IVD ATF1 TRPV4 RPLP0 KCNJ2
BCAR3 COL4A2 LIPA LIPG BCL10 CYP11A1 IDE CCNL1 HMMR MYB SLC1A3 AGXT2 IMPACT GNG2 ITPK1 RAP2B ERMP1 IRF4 ZIC1 CREB3L3 TIMM13 CLINT1 KIFC3 CD5L ULK1
SCAF11 RUFY3 INPP5D APLP1 NSFL1C ERC2 EEF1E1 WLS SBNO1 TMEM98 ANXA11 BAZ2B GPHN GOLM1 EREG PYCARD DGAT2 SDC4 CXCL3 GAST CCR5 DCK EMP3 KRT7 PSMB10
CHAF1B CCT5 SGCE RAB19 HOXD8 GALNT17 SSH1 FTSJ3 MRPL22 CELF4 CRTC2 LYRM1 DGUOK THG1L AP3B1 CASKIN1 ABO MAML1 ARHGAP25 DNAI4 SLC37A3 SYDE2 CPNE7 GAL LBX1
PCDHB15 TP53I3 SLC51A AMACR HNRNPH1 DPYSL2 RAC2 MRC1 RYR1 SLC25A10 VDAC2 PLN MEIS1 EEIG1 MYADM KCNN2 WDR46 PRKCSH GP1BB EIF4E2 PRPF8 FZD6 SNX16 RCN3 RUVBL2
PEX19 PKMYT1 HYAL1 BTC YES1 DNAJC5 NKX2-1 GDA BST1 RPL27 ANO1 SEMA4D OTUD1 ANAPC5 PLLP GLG1 PFKFB2 MCC NR2C1 MOCS1 RERG PLEKHA1 MYH14 PPM1G SIVA1
CEL ANP32A CDH13 PRKACB H2AZ1 PXN RHOC FANCD2 LAMC1 PLCB1 PTN XRCC2 TMEM176B ECI2 HAGH PCSK2 ABI1 ADCY2 KCNA3 SLC25A36 AGPS SSRP1 GPC4 NFATC2 KIF4A
RHBDF1 UQCR11 LIMK1 UBR2 GALNT7 PEG3 PFDN5 DNASE1 DOCK4 HSD3B7 HOMER2 CCRL2 COBL SEPTIN4 KHDRBS1 P2RY6 GTF3C2 PPP2R5E PPP2R5C MPRIP RRAGD PTPRS MLPH BBS4 TSPAN5
SEM1 NTF3 PDK2 NPC2 ERCC5 EGLN1 SPON2 IVL GOT2 CST7 TMCC2 MRPS23 RDH16 STRA13 SPG21 TMEM168 USP6NL CHCHD7 UBE2J2 ZNF423 TBC1D10A NOC2L XYLT1 MSI1 DOLPP1
NUBP1 PHKA1 BARX2 CNIH3 MT1X PSMB2 MYLIP MAFK GABBR2 FOXA1 LAMA3 SULT1B1 PBLD SLC32A1 PKD2 TOB2 PIK3R2 GRIK5 NPC1L1 FARS2 BORA CLCN5 RASSF2 B3GNT2 SLC44A4
COQ3 WSB2 CRY2 RFTN1 SGK3 PLEKHB1 SUV39H2 DEDD FA2H MED13L KCNAB1 MORF4L2 MARS1 MSH3 TSPAN4 SRPK1 RPS4X DOCK9 KDM2B ERCC3 KMO NPR2 NKD1 MATK CUL4A
IL11 NR4A3 MTF1 FUS ADCYAP1 KIF20B BCL2A1 DKK1 GDNF YBX1 TBX1 CBX4 DARS1 STK10 PLCG2 NDUFA13 PDGFRL EPN2 BSPRY DPEP1 DNAJC9 SNRPB FOXD1 TLE1 CIDEB
PDE1A SPRY1 NKX6-1 AQP11 CLYBL LRRC49 PIP4K2A SHLD2 CAPZB RNF43 POMC AP1G1 USP3 PHF20L1 CYFIP1 TSPAN17 FCHO2 HAGHL TMEM132A BPIFA1 IPO9 APOL3 PRKAR1B TBL3 TOPORS
TMEM184B PHF5A TNNI1 TCP11L1 MMGT1 HOXC4 POLR2H TAB2 DTX3 PCBP3 METTL9 ARL8A MRPS31 L3MBTL2 FBXW2 CCL22 ATP1A2 ESRRA P2RY2 CES4A ZNF569 UVSSA ANO7 NQO2 PTH
GRIN1 SIGMAR1 RBM3 NCOR2 FDXR CRKL RASA3 TRAIP RBM24 SPRED1 CCAR1 ZFPM1 ZMIZ1 RAD51B ARHGAP22 UBFD1 GMDS GABPB1 PTBP3 ATP6V0D2 CKAP2L DUSP16 EHD4 SACK1D PALM2AKAP2
GPM6B DAPK1 GRN PDXK CAMK2D IL13RA1 ARRB2 NPR3 NR2F1 DLD PENK CORO6 KBTBD2 PHF7 ATP6V1E1 EDA2R MRPL40 WDR75 SEC11A MTHFSD NOP58 HS3ST3B1 VPS26A HAPLN4 CTTNBP2
ARHGEF19 KLRD1 ADCK5 DOLK MAK16 PRELID3B TMPRSS4 ZFP90 CNOT12 ALG9 TSN GXYLT1 EHBP1L1 ZDHHC5 XRN1 LPCAT3 G3BP1 ABCB6 KNL1 ABHD3 FLT4 CRYAA SEC24D RPL41 GCNT3
ETHE1 FXR1 BMPER KPNA4 PMS2 GALNT3 SMTN EVL VAMP1 EPS8L2 SERPINA10 GCAT ZMYND8 FGFBP1 CDCA2 HSD17B3 BARD1 IER2 ISG20 MT-CO1 GAP43 ITGB5 CALB1 PAWR SNAI2
GATA2 TBX21 ITGA8 MTARC1 GCGR CDK2AP2 MRPS18B TOMM40 BAIAP2 ME3 NPAS2 PIK3R5 MAPK8IP1 MFN1 FXYD1 POLR1B NDUFB2 COX15 GPI IFI44L KCNB1 ZDHHC2 FILIP1L SCG5 PTER
FNTB AGL MC1R PSME3 ASIC2 RPS5 CDV3 ADRB1 PTGES DNAJC6 ERGIC1 SERF2 BCL2L12 BLTP3B ALKBH7 TMBIM6 POLR3D MIR183 KIF9 SYN3 HGFAC EPN3 NUDT21 LYPD6 SEZ6
APOOL NAPSA CSTF2T MMD2 LMTK1 LRRC20 RNF170 AGAP2 TMEM134 SNAPC5 MORC4 DMTN TBC1D2B AP4E1 PSTPIP1 SLC43A2 GTPBP3 PFDN4 RPS6KA3 SLC30A9 ATXN2 AGMAT ADCK2 CTR9 CFHR1
SERGEF POLR2G SLAMF9 NARS2 SERPING1 CTDSPL2 MTR

Gene list: Liver Cirrhosis
Link: http://ctdbase.org/detail.go?type=disease&acc=MESH:D008103
